POU6F2-AS2
Homo sapiens, miEAA, NPInter mature

microRNAs (4):
- hsa-miR-129-5p
- hsa-miR-19b-1-5p
- hsa-miR-542-3p
- hsa-miR-151a-3p
